TLX1 (T cell leukemia homeobox 1)
Homo sapiens, ChEA3 tissue library, all tissues

Content: genes co-expressed with the factor in samples of this tissue

Co-expressed genes (300):
LBX1, STK32B, SOSTDC1, CRABP1, CNR1, TCF12, NKX2-4, TMEM132E, CD5L, LRP3, DFFBP1, HMX1, RAC3, RPL30P13, RP11-861E21.3, RP11-689J19.1, RBM42, HMGCLL1, RPL7P39, IRS4, KRT8P7, MRPS12, DCXR, RPL27, SAMD11,
RAB6C-AS1, ZNF703, TSPAN13, CRHR2, PWP2, KLHL15, MEIS2, HIGD1AP16, TBX1, SLC25A1, ATAD3A, RP5-849H19.2, NME3, NAA10, GATD3, ADCK2, HOXA2, TARDBPP1, RP11-241J12.3, MEIS1, RIPPLY3, RP6-24A23.6, RP11-1267H10.2, FOXC1, CDKN2A,
H2AC25, H2AX, HOXC4, AF196972.4, SENP3, TGFBR3L, UBA2, STUB1, MAZ, LRRC61, NXPH2, MLLT10P2, ZNF711, NT5C3B, SLC25A10, USP17L7, CHCHD10, PPP5C, HSPBP1, PKN3, COCH, MBD3, IFT70B, PGAM5, C19orf47,
MYBL2, GTF2H4, CDT1, HOXD11, PATE1, SRM, FBL, CCL14, NKX2-5, VHL, CDK16, SYNPR, ALYREF, GPS1, IGHEP2, RASL10B, XRCC3, ANAPC13, CCDC106, ISL2, LRFN1, PUSL1, IRF2BP1, COMTD1, DDX54,
TLX3, PNMA6A, LRRC45, PSMD8, ZMYND19, E2F1, WDR18, HOXD13, MNX1, MRPS34, IL34, CKB, CLN6, CCHCR1, JMJD4, HAUS6P2, TRIP6, INO80E, TRMT61A, RP11-5A19.5, MYBBP1A, UBL4A, RP1-37E16.12, TTLL12, TMEM250,
PSENEN, TIMM50, NOC2L, YDJC, PRMT7, HES4, AKT2, THOP1, ESPL1, NOVA1, UBL7, TRPC3, BRD2, ZNF602P, EIF3KP1, ZNF598, HOXC13, RP11-510I6.2, HOXD10, RELL2, TRAP1, RP11-632K20.6, WDR62, RNF40, BCOR,
NCLN, RPS10, ZNF282, GGN, STRA13, MRPL28, ISYNA1, RNF187, TMEM201, IRAK1, GFER, DNPH1, MRPL4, TMEM198, ACTMAP, ANKRD30B, DUS1L, CDC34, PODXL2, MRPL12, KLHL17, THAP7, HOXA11, UFSP1, SMO,
FBXO17, TYSND1, STRN4, TELO2, SIVA1, SCML1, FBF1, ADRA2C, TRMT2A, ZNF580, TMEM161A, CD320, U2AF2, PRPF19, NPM3, CAPN15, LRWD1, LONP1, DPH2, KATNB1, MEPCE, ENTR1, AURKAIP1, HOXB9, SGTA,
NLE1, AKT1S1, ABHD8, TICRR, LRRC47, TRMU, HOXB6, CENPV, UBE2S, TRIM28, PRCC, SAMD4B, SPOUT1, CDK5R1, TRIB2, RP11-73M18.2, HSD17B10, C1QBP, ERAS, ELP5, GLCE, SMG5, SNRPB, MED17, GIPC1,
PRDM13, SF3A2, DDX11, HNRNPUL1, ADAT3, SNRPA, CLPP, HFM1, NUBP2, SMC1A, FZD9, SGCZ, NKX2-8, GET4, SLC33A2, RBMX2P5, ZNF416, MTA1, MCAT, RRP1, MRPL37, CTD-2522E6.4, FKBP4, CILP2, SPEN,
KCNQ4, UBE2SP2, POLE, REXO4, SSNA1, TBC1D10B, KHSRP, PHB2, TRIM11, RP11-166B14.1, SARS2, SYS1-DBNDD2, TOMM40, RNPS1, GRWD1, INTS5, HOXC11, BTBD2, NOC4L, SESN2, POLD2, WDR4, CCM2L, RP11-478C6.6, PDXP,
JAG2, WDR24, SLC19A1, ALDH1A2, EIF3G, MLST8, C1orf159, TMEM259, MMADHC, SLC25A11, HAUS5, FARSA, RANGAP1, ATAD3B, HSPE1P11, AHCY, ERI3, NELFB, FLT4, NLN, UBE2M, LGI2, FBXL14, KRT16P4, RPUSD1
